Gene set: MP:0008051 abnormal memory T cell physiology
Species: Mus musculus
Database: Enrichr library MGI Mammalian Phenotype 2017
Set type: genes associated with a phenotype

Genes (10):
- Ebag9 (estrogen receptor-binding fragment-associated gene 9)
- Flt3l (FMS-like tyrosine kinase 3 ligand)
- HLA-E
- Hnrnpll (heterogeneous nuclear ribonucleoprotein L-like)
- Igha (immunoglobulin heavy constant alpha)
- Il21r (interleukin 21 receptor)
- Il23a (interleukin 23, alpha subunit p19)
- Tcf7 (transcription factor 7, T cell specific)
- Tnfrsf9 (tumor necrosis factor receptor superfamily, member 9)
- Zbtb46 (zinc finger and BTB domain containing 46)
